retinitis pigmentosa 4
Xenopus tropicalis, Alliance of Genome Resources disease annotations

A retinitis pigmentosa that has material basis in mutation in the RHO gene on chromosome 3q22.

Identifier: DOID:0110372
Synonyms: rhodopsin-related retinitis pigmentosa; RP4
Parent terms: is a autosomal dominant disease; is a autosomal recessive disease; is a retinitis pigmentosa
Evidence codes: IEA electronic annotation

Associated genes (3):
- opn4b (melanopsin B): implicated via orthology, IEA based on ninaE (Dme)
- rho (rhodopsin): implicated via orthology, IEA based on RHO (Hsa), Rho (Mmu)
- opn4 (opsin 4): implicated via orthology, IEA based on ninaE (Dme)
